Organism: Homo sapiens
Source: ChEA3 tissue library, innate immunity
Content: genes co-expressed with the factor in samples of this tissue

Co-expressed genes (300):
RAB44 GOLGA8N RP11-578F21.10 MYB HOXA10 GOLGA8R CLEC2A AC055876.1 CTSG RP11-12A20.6 H3C2 BOD1L2 ADGRA2 HOXA13 GOLGA8M GLO1 RP11-578F21.13 LYST HOXC4 CAB39L PDCD6IPP2 ERLIN1 H2BC13 CLEC2B HOXC5
KRT18P60 UROC1 H2AC13 RP11-382B18.5 HOXA9 RP11-555K2.2 GOLGA8J HOXA11 HOXC10 COX8C H2BC17 AC159540.14 MCIDAS PDYN IRX3 H3C3 PDK1 RNF220 UHRF2P1 BMI1 CTD-2566J3.2 PRB4 AZU1 H3C10 CYP11B1
CLTCL1 PPARGC1A NDUFB4P6 H2AC11 H2BC11 HOXA3 ANKRD27 RP11-162G10.1 NXF3 SOHLH2 FDFT1 H2BC7 S100P MRPL42P6 PRTG ANKRD36C MKRN5P ANKRD28 H3C15 H3C14 RP11-134N8.2 AFF2 LL0XNC01-73E8.1 STAR ANKRD30BL
TMEM247 AL590762.10 SETDB2 CCDC136 H3C7 PRB2 CEP152 H2BC5 HOXC6 MSRB3 CCDC144A MYCBP2 H4C11 CCDC15 SLC25A12 COMMD3 H2AC21 ZNHIT1P1 ARMH1 H2AC17 RPL23AP17 RP3-431A14.4 ZNF318 SLC26A9 MEIS1
TGM5 RP11-578F21.6 ACP4 CUL7 RP11-815J4.6 H2AC4 H2BC4 INSR H4C2 CEP192 CTD-2010I16.1 ANKRD36 VPS13A OR52B4 GALK2 LAMP5 CTD-2540L5.9 HERC2P9 SNRPGP14 PAQR6 TMC3 RP11-534P19.1 AC104058.1 CCDC144BP UBR2
MAP7D3 ARHGAP11A NUCB2 CREB3L2 RP11-332E19.1 RAB37 DENND3 PRB3 RP11-632K20.7 ACKR5 CTB-52I2.4 KIF28P MID1IP1 SRSF11 KIZ SPAG6 QTGAL FBXO9 MSH5 TIGD1 VCX3A TAX1BP1 STK35 H2AC12 HOXA6
CUL9 AK2 SLC15A2 ATP8B4 KCNJ13 DHCR7 H2BC14 RP11-568G11.4 GOLGA8Q NKTR ACSS1 SUGP2 H2BC3 DIAPH2 RP11-75A9.3 MYSM1 CST7 ARHGAP8 ESYT2 MAPK12 UNC79 H4C8 CICP4 SNRPEP9 RNF24
RUSF1 BAHCC1 CDCA7L SNHG32 RP11-1023L17.2 RLIM BNIP3P42 TSC22D3 ARIH1 ATP8B3 SMAD3 PIWIL4 SLC17A9 ANAPC1 NEIL3 RP11-312P21.2 TPP2 SLC43A1 DTWD1 ZNF518A PXK RBM26 USP32P1 PRSS37 SCMH1
RPL4 EIF3E HPS4 ZNF33BP1 SORL1 ELANE FLI1 FANCB NSMAF STRCP1 XK NTNG2 CCDC14 WNT8B MST1 DDX3P1 NT5DC3 PDS5A EDEM3 TRPM7 KLRF2 RPL17 ZBED6 LINC03040 WASH5P
EIF2S3 CTC-432M15.3 ZC3H11A RFX7 SRPK1 DNHD1 TAF1 RP11-30B1.1 C21orf58 TAF1D PDHA1P1 THOC2 HMBOX1 RP4-814D15.1 PHF3 WHAMMP2 AC079448.1 SHPRH GML H2BC21 CAD CCDC66 RPS12P31 HERC2P10 ICE2
TAS2R18P LMO1 VPS13C FAM27E3 METAP1D RPS4X ZNF101P2 RP11-329J18.4 ATL2 AL590762.11 ARHGAP11B H4C9 PDP2 RP11-184I16.3 RPS8 ALDH18A1 DLX1 KLC4 SMG1P3 SMC4 SCML2 ZNF280C IRF2BP2 H3C13 TAS2R3
SYCP2 RP11-403E24.1 SMG1P7 ELOA3P RNF39 KRT2 USP48 ZDHHC20P1 MARCKSL1P1 H2AC19 AC018712.2 RAB27B GOLGA2P3Y BIRC6 SMC1B TPX2 STARD9 H1-2 OLA1 H2BC9 UHRF2 DCST2 H4C5 MST1P2 CCNG1

Transcription factor: GFI1 (growth factor independent 1 transcriptional repressor)
